Organism: Mus musculus
Source: miEAA, GO Annotations indirect mature

microRNAs (2):
mmu-miR-324-3p, mmu-miR-9-5p

microRNA set: segmentation (GO:0035282)
